microRNA set: GO0048010 vascular endothelial growth factor receptor signaling pathway
Species: Rattus norvegicus
Database: miEAA, miRWalk GO mature

microRNAs (2):
- rno-miR-24-3p
- rno-miR-494-3p
